Meckel syndrome
Homo sapiens, Orphanet rare diseases and associated genes

A rare, lethal, genetic, multiple congenital anomaly disorder characterized by the triad of brain malformation (mainly occipital encephalocele), large polycystic kidneys, and polydactyly, as well as associated abnormalities that may include cleft lip/palate, cardiac and genital anomalies, central nervous system (CNS) malformations, liver fibrosis, and bone dysplasia.

Identifier: ORPHA:564
Parent terms: is a Syndromic visceral malformation of the liver, biliary tract, pancreas or spleen; is a Other syndrome with a central nervous system malformation as a major feature; is a Lens shape anomaly; is a Syndrome with limb duplication, polydactyly, syndactyly, and/or hyperphalangy; is a Orofacial clefting syndrome; is a Lethal multiple congenital anomalies/dysmorphic syndrome; is a Syndromic renal or urinary tract malformation; is a Genetic syndrome with a central nervous system malformation as a major feature; is a Genetic cystic renal disease; is a Syndromic genetic cataract; is a Genetic lethal multiple congenital anomalies/dysmorphic syndrome; is a Renal ciliopathy; is a Retinal ciliopathy; is a Syndromic cataract

Associated genes (17):
- TMEM237 (transmembrane protein 237): disease-causing germline mutation(s) (loss of function), PMID:26729329
- TMEM67 (transmembrane protein 67): disease-causing germline mutation(s), PMID:21110233 PMID:19466712 PMID:17389183
- TCTN3 (tectonic family member 3): disease-causing germline mutation(s) (loss of function), PMID:22883145
- MKS1 (MKS transition zone complex subunit 1): disease-causing germline mutation(s), PMID:21110233 PMID:19466712 PMID:17389183
- TXNDC15 (thioredoxin domain containing 15): disease-causing germline mutation(s) (loss of function), PMID:27894351
- CC2D2A (coiled-coil and C2 domain containing 2A): disease-causing germline mutation(s), PMID:21110233 PMID:19466712
- CSPP1 (centrosome and spindle pole associated protein 1): disease-causing germline mutation(s)
- TMEM107 (transmembrane protein 107): disease-causing germline mutation(s) (loss of function), PMID:26123494
- B9D2 (B9 domain containing 2): disease-causing germline mutation(s), PMID:21763481
- TCTN1 (tectonic family member 1): disease-causing germline mutation(s) (loss of function), PMID:28631893
- RPGRIP1 (RPGR interacting protein 1): candidate gene tested, (not yet assessed)
- RPGRIP1L (RPGRIP1 like): disease-causing germline mutation(s), PMID:21110233 PMID:17558409
- TMEM216 (transmembrane protein 216): disease-causing germline mutation(s), PMID:21110233 PMID:20512146
- B9D1 (B9 domain containing 1): disease-causing germline mutation(s), PMID:21493627
- TMEM231 (transmembrane protein 231): disease-causing germline mutation(s) (loss of function), PMID:23349226
- CEP290 (centrosomal protein 290): disease-causing germline mutation(s), PMID:21110233 PMID:19466712 PMID:17564974
- TCTN2 (tectonic family member 2): disease-causing germline mutation(s), PMID:21462283
